# PD243317

Organism: Homo sapiens
Source: Probes & Drugs

Targets (16):
- GABRA1 (gamma-aminobutyric acid type A receptor subunit alpha1): biochemical pActivity 5.28
- GABRA2 (gamma-aminobutyric acid type A receptor subunit alpha2): biochemical pActivity 5.28
- GABRA3 (gamma-aminobutyric acid type A receptor subunit alpha3): biochemical pActivity 5.28
- GABRA4 (gamma-aminobutyric acid type A receptor subunit alpha4): biochemical pActivity 5.28
- GABRA5 (gamma-aminobutyric acid type A receptor subunit alpha5): biochemical pActivity 5.28
- GABRA6 (gamma-aminobutyric acid type A receptor subunit alpha6): biochemical pActivity 5.28
- GABRB1 (gamma-aminobutyric acid type A receptor subunit beta1): biochemical pActivity 5.28
- GABRB2 (gamma-aminobutyric acid type A receptor subunit beta2): biochemical pActivity 5.28
- GABRB3 (gamma-aminobutyric acid type A receptor subunit beta3): biochemical pActivity 5.28
- GABRD (gamma-aminobutyric acid type A receptor subunit delta): biochemical pActivity 5.28
- GABRE (gamma-aminobutyric acid type A receptor subunit epsilon): biochemical pActivity 5.28
- GABRG1 (gamma-aminobutyric acid type A receptor subunit gamma1): biochemical pActivity 5.28
- GABRG2 (gamma-aminobutyric acid type A receptor subunit gamma2): biochemical pActivity 5.28
- GABRG3 (gamma-aminobutyric acid type A receptor subunit gamma3): biochemical pActivity 5.28
- GABRP (gamma-aminobutyric acid type A receptor subunit pi): biochemical pActivity 5.28
- GABRQ (gamma-aminobutyric acid type A receptor subunit theta): biochemical pActivity 5.28
